jaw mesenchyme
Mus musculus, Alliance of Genome Resources curated wild-type expression

Identifier: EMAPA:32907
Parent terms: is a oral region mesenchyme; part of jaw
Child terms with annotated genes: lower jaw mesenchyme (265); upper jaw mesenchyme (114)
Aspect: anatomical structure

Genes expressed here (31):
- Abcg2 (ATP binding cassette subfamily G member 2 (Junior blood group)): (TS22, immunohistochemistry) PMID:21073982; (TS21, immunohistochemistry) PMID:21073982
- Barx1 (BarH-like homeobox 1): (TS21, RNA in situ) PMID:9541211
- Bcl11b (B cell leukemia/lymphoma 11B): (TS24, immunohistochemistry) PMID:25511173
- Dkk1 (dickkopf WNT signaling pathway inhibitor 1): (TS21, RNA in situ) PMID:16730481
- Dkk2 (dickkopf WNT signaling pathway inhibitor 2): (TS21, RNA in situ) PMID:15759274
- Egfl6 (EGF-like-domain, multiple 6): (TS22, RNA in situ) PMID:11044626
- Egr1 (early growth response 1): (TS22, RNA in situ) PMID:2351070
- Foxf1 (forkhead box F1): (TS21, immunohistochemistry) PMID:27180663
- Foxp1 (forkhead box P1): (TS23, RNA in situ) PMID:26969076
- Foxp2 (forkhead box P2): (TS23, RNA in situ) PMID:26969076
- Frg1 (FSHD region gene 1): (TS22, immunohistochemistry) PMID:27234941
- Gdnf (glial cell line derived neurotrophic factor): (TS22, RNA in situ) PMID:8808409
- Hgf (hepatocyte growth factor): (TS22, immunohistochemistry) PMID:14517989
- Hlx (H2.0-like homeobox): (TS22, RNA in situ) PMID:8901056
- Lhx8 (LIM homeobox protein 8): (TS21, RNA in situ) PMID:12703558; (TS24, RNA in situ) PMID:12703558; 1 more
- Mmp2 (matrix metallopeptidase 2): (TS22, RNA in situ) PMID:1373140; (TS21, RNA in situ) PMID:1471951
- Msx1 (msh homeobox 1): (TS21, RNA in situ) PMID:1680043; (TS21, RNA in situ) PMID:16157866; 3 more
- Msx1os (msh homeobox 1 opposite strand): (TS21, RNA in situ) PMID:16157866
- Npnt (nephronectin): (TS21, immunohistochemistry) PMID:11470831
- Pax9 (paired box 9): (TS21, RNA in situ) PMID:17376812
- Postn (periostin, osteoblast specific factor): (TS21, immunohistochemistry) PMID:15042709; (TS24, RNA in situ) PMID:15042709
- Prrx1 (paired related homeobox 1): (TS24, immunohistochemistry) PMID:11748565
- Prrx2 (paired related homeobox 2): (TS24, immunohistochemistry) PMID:11748565
- Robo1 (roundabout guidance receptor 1): (TS21, RNA in situ) PMID:11520671
- Runx2 (runt related transcription factor 2): (TS26, RNA in situ) PMID:19783797; (TS22, RNA in situ) PMID:19783797; 1 more
- Sdc2 (syndecan 2): (TS23, immunohistochemistry) PMID:8187643
- Shh (sonic hedgehog signaling molecule): (TS21, immunohistochemistry) PMID:15151988
- Sp7 (Sp7 transcription factor 7): (TS26, RNA in situ) PMID:19783797; (TS22, RNA in situ) PMID:19783797; 1 more
- Tgfbr1 (transforming growth factor, beta receptor I): (TS21, immunohistochemistry) PMID:7641785
- Tnc (tenascin C): (TS25, immunohistochemistry) PMID:2451586
- Zfpm2 (zinc finger protein, multitype 2): (TS21, RNA in situ) PMID:10330188

Further genes annotated to more specific terms (274):
Dnaja1, Lrrn3, Atp6v1b1, Dlx6, Vsnl1, Crabp2, Osr1, Rpl21, Pgk1, Kif4, Nkx3-2, Traf6, Ctnnb1, Gli1, Reln, Notch1, Pcna, Gpx7, Timp3, Mcm5, Wnt6, Mir143, Pianp, Slc2a2, Ppp3ca,
Cpne7, Dlx4, Sec16b, Sox2, Spry2, Mir145a, Bmpr1b, Appl2, Gli3, Dlx3, Gli2, Tcf7, Map1lc3a, Clmn, Dact3, Lin28a, Cxcl12, Nbn, Smad9, Mir875, Smo, Itga4, Scyl1, Efnb1, Tgfbr2,
Sdc1, Pecam1, Pcdhga12, Ltbp3, Dmp1, Ppp3r1, Pax1, Thy1, Cd34, Xbp1, Ntn3, Sostdc1, Cdc50b, Becn1, Tfap2a, Fam91a1, Btrc, Nutf2, Sned1, Fmod, Ptprc, Ephb3, Msx2, Rbp1, Fap,
Fgf4, Kit, Hey1, Egfr, Ing4, Pdgfra, Wrnip1, Wnt11, Mmp9, mt-Atp6, Tnfrsf19, Acta2, Tjp1, Arfgap1, C2cd3, Dner, Prkar1a, Acp5, Tuft1, Ly6a, Smoc2, Emx2, Sdc4, Brpf1, Gapdh,
Lgr5, Cnbp, Amacr, Crabp1, Timp2, Vim, Neo1, Hnrnpr, Hhip, Frzb, Smad1, Tgfb3, Msrb3, Enpp2, Dlx5, Fgf10, Foxb1, Slc2a1, Sdc3, Axin2, Mki67, Itgb5, Tmem132c, Tgfb2, Runx1,
Dspp, Gtf2i, Pitx1, Hnrnpab, Smad5, Nat10, Timp1, Pdgfb, Fbln1, Prnp, Fxn, Gtf2ird1, Angptl1, Sema3b, Hif1a, Clec10a, Col12a1, Il11ra1, Slc26a1, Fgf9, Mcm7, Pdgfa, Nog, Nanog, Ncam1,
Odr4, Bmp4, Maob, Cmklr1, Nes, Wnt4, Aspn, Casp12, Rab23, Mepe, Dab1, Bgn, Ptch2, Cldn5, Dicer1, Hspa8, Id1, Tead1, Bmpr2, Kdr, Spp1, Bsg, Dkk4, Bglap, Aldh1a2,
Crlf1, Creb3l1, Traf4, Pdlim7, Six1, Casp3, Dact1, Id2, Eaf2, Hyal2, Tmsb10, Grem1, Osr2, Ibsp, Tlx1, Lef1, Hand2, Spire2, Brd9, Igsf10, Aldh1a3, Inhba, Hoxb6, Tfap2b, Adam8,
Id4, Tor1aip2, Bmp7, Sema3a, Cdk4, Gja5, Col14a1, Bmp6, Wnt5b, Id3, Satb2, Tgfb1, Hsp90aa1, Snai1, Hey2, Gsc, Gas1, Alcam, Klf4, Etv5, Erbb2, Mdk, Sack1h, Mmp11, Kctd1,
Alx3, Lrp4, Il16, Notch2, Fgf3, Hmga2, Apcdd1, Col1a1, Fam20c, Wnt10a, Eif3i, Ppp3cb, Dlx1, Runx3, Wnt10b, Set, Prph, Dkk3, Wnt5a, Traf1, Lhx6, Bglap2, Cldn11, Sost, Chrd,
Arf4, Epas1, Spry4, Slc26a2, Dpyd, Zeb1, Ptch1, Pdgfrb, Bmp2, Limk1, Bmpr1a, Tbx2, Ntn1, Mcam, Lrp6, Yeats4, Nucleolin, Hacd1, Dlx2, Zfp354c, Dcn, Ehmt2, Nt5e, Aldh1a1
